lmo7
Homo sapiens, Harmonizome dataset GeneRIF Biological Term Annotations

LIM domain 7. This gene encodes a protein containing a calponin homology (CH) domain, a PDZ domain, and a LIM domain, and may be involved in protein-protein interactions. Several alternatively spliced transcript variants encoding different isoforms have been found for this gene, however, the full-length nature of some variants is not known. [provided by RefSeq, Jan 2009] (NCBI Entrez Gene Database, 4008)

Set type: biological term
Association: gene-biological term associations from literature-supported statements describing functions of genes
Measurement: association by literature curation

Genes (2):
EMD, LMO7
